protein transport (GO:0015031)
Homo sapiens, miEAA, GO Annotations indirect mature

microRNAs (917):
hsa-miR-6772-3p, hsa-miR-1199-3p, hsa-miR-613, hsa-miR-4796-3p, hsa-miR-4662b, hsa-miR-4745-5p, hsa-miR-4435, hsa-miR-6857-3p, hsa-miR-6869-5p, hsa-miR-548ah-5p, hsa-miR-5571-3p, hsa-miR-7515, hsa-miR-222-3p, hsa-miR-4426, hsa-miR-6508-3p, hsa-miR-3913-5p, hsa-miR-6789-5p, hsa-miR-6765-5p, hsa-miR-101-3p, hsa-miR-4660, hsa-miR-3975, hsa-miR-619-5p, hsa-miR-8060, hsa-miR-30b-5p, hsa-miR-650,
hsa-miR-548o-3p, hsa-miR-548y, hsa-miR-6835-5p, hsa-miR-6883-5p, hsa-miR-23b-3p, hsa-miR-424-5p, hsa-miR-188-5p, hsa-miR-4731-5p, hsa-miR-1228-5p, hsa-miR-323a-3p, hsa-miR-18a-3p, hsa-miR-651-3p, hsa-miR-7850-5p, hsa-miR-32-5p, hsa-miR-3689c, hsa-miR-498-5p, hsa-miR-6125, hsa-miR-141-5p, hsa-miR-3182, hsa-miR-181c-5p, hsa-miR-3184-5p, hsa-miR-4756-5p, hsa-miR-6842-5p, hsa-miR-616-5p, hsa-miR-2277-3p,
hsa-miR-4647, hsa-miR-891a-3p, hsa-miR-548x-3p, hsa-miR-2467-3p, hsa-miR-611, hsa-miR-4436b-3p, hsa-miR-5587-5p, hsa-miR-4303, hsa-miR-564, hsa-miR-93-5p, hsa-miR-4688, hsa-miR-144-3p, hsa-miR-6801-5p, hsa-miR-93-3p, hsa-miR-379-3p, hsa-miR-1256, hsa-miR-2681-5p, hsa-miR-3126-3p, hsa-miR-561-3p, hsa-miR-5688, hsa-miR-145-5p, hsa-miR-23c, hsa-miR-23a-5p, hsa-miR-4666a-5p, hsa-miR-200c-3p,
hsa-miR-6839-3p, hsa-miR-6734-5p, hsa-miR-146a-5p, hsa-miR-194-3p, hsa-miR-6868-5p, hsa-miR-3675-3p, hsa-miR-6832-5p, hsa-miR-6500-3p, hsa-miR-1233-5p, hsa-miR-6888-5p, hsa-miR-6756-5p, hsa-miR-4703-5p, hsa-miR-3122, hsa-miR-548ae-3p, hsa-miR-504-5p, hsa-miR-6780a-3p, hsa-miR-526b-3p, hsa-miR-548s, hsa-miR-656-3p, hsa-miR-6743-5p, hsa-miR-320a-3p, hsa-miR-3685, hsa-miR-7111-3p, hsa-miR-4779, hsa-miR-7155-3p,
hsa-miR-34b-3p, hsa-miR-363-5p, hsa-miR-6748-3p, hsa-miR-3196, hsa-miR-1247-3p, hsa-miR-4267, hsa-miR-214-5p, hsa-miR-4524a-3p, hsa-miR-4302, hsa-miR-500a-3p, hsa-miR-302f, hsa-miR-27b-3p, hsa-miR-6165, hsa-miR-6830-5p, hsa-miR-765, hsa-miR-6783-3p, hsa-miR-6768-5p, hsa-miR-5000-3p, hsa-miR-4786-3p, hsa-miR-34c-5p, hsa-miR-30c-1-3p, hsa-miR-6086, hsa-miR-944, hsa-miR-6514-3p, hsa-miR-1236-3p,
hsa-miR-6735-5p, hsa-miR-6881-3p, hsa-miR-4284, hsa-miR-514a-3p, hsa-miR-4692, hsa-miR-7154-3p, hsa-miR-3153, hsa-miR-6500-5p, hsa-miR-374c-3p, hsa-miR-4513, hsa-miR-7155-5p, hsa-miR-888-3p, hsa-miR-5009-5p, hsa-miR-548am-3p, hsa-miR-4257, hsa-miR-8066, hsa-miR-4268, hsa-miR-433-3p, hsa-miR-224-5p, hsa-miR-6749-3p, hsa-miR-92a-2-5p, hsa-miR-3136-5p, hsa-miR-6865-5p, hsa-miR-4478, hsa-miR-4282,
hsa-let-7a-5p, hsa-miR-520e-3p, hsa-miR-6876-5p, hsa-miR-155-3p, hsa-miR-548j-5p, hsa-miR-660-3p, hsa-miR-6762-5p, hsa-miR-183-3p, hsa-miR-4476, hsa-miR-1304-5p, hsa-miR-655-5p, hsa-miR-106b-3p, hsa-miR-301a-3p, hsa-miR-501-5p, hsa-miR-4698, hsa-miR-4290, hsa-miR-338-3p, hsa-miR-219b-3p, hsa-miR-3187-3p, hsa-miR-3065-3p, hsa-miR-6794-5p, hsa-miR-889-5p, hsa-miR-181b-5p, hsa-miR-5194, hsa-miR-3190-5p,
hsa-miR-4434, hsa-miR-1976, hsa-miR-6729-3p, hsa-miR-6747-5p, hsa-miR-134-5p, hsa-miR-6810-3p, hsa-miR-6780a-5p, hsa-miR-939-5p, hsa-miR-3652, hsa-miR-3650, hsa-miR-6825-5p, hsa-miR-874-5p, hsa-miR-20a-5p, hsa-miR-6516-5p, hsa-miR-4453, hsa-miR-1227-5p, hsa-miR-30e-5p, hsa-miR-514b-3p, hsa-miR-605-3p, hsa-miR-148a-5p, hsa-miR-1910-3p, hsa-miR-3609, hsa-miR-342-5p, hsa-miR-4433a-3p, hsa-miR-373-5p,
hsa-miR-6851-5p, hsa-miR-3915, hsa-miR-10b-5p, hsa-miR-128-1-5p, hsa-miR-302b-3p, hsa-miR-4324, hsa-miR-129-5p, hsa-miR-4304, hsa-miR-4326, hsa-miR-6766-5p, hsa-miR-1323, hsa-miR-6747-3p, hsa-miR-100-5p, hsa-miR-193b-3p, hsa-miR-512-3p, hsa-miR-4724-3p, hsa-miR-548t-3p, hsa-miR-484, hsa-miR-302a-3p, hsa-miR-27a-3p, hsa-miR-6870-5p, hsa-miR-4723-5p, hsa-miR-4691-5p, hsa-miR-4766-5p, hsa-miR-548am-5p,
hsa-miR-4735-3p, hsa-miR-548aa, hsa-miR-378a-3p, hsa-miR-615-3p, hsa-miR-4726-5p, hsa-miR-3616-5p, hsa-miR-510-5p, hsa-miR-555, hsa-miR-887-3p, hsa-miR-142-3p, hsa-miR-19a-3p, hsa-miR-4450, hsa-miR-3173-3p, hsa-miR-3202, hsa-miR-6855-3p, hsa-miR-125a-5p, hsa-miR-744-5p, hsa-miR-1291, hsa-miR-5698, hsa-miR-608, hsa-miR-152-3p, hsa-miR-370-5p, hsa-miR-6782-5p, hsa-miR-6511a-5p, hsa-miR-130a-5p,
hsa-miR-3681-3p, hsa-miR-3666, hsa-miR-548av-5p, hsa-miR-7162-3p, hsa-miR-4330, hsa-miR-548ab, hsa-miR-6819-5p, hsa-miR-130b-3p, hsa-miR-6730-3p, hsa-miR-6787-5p, hsa-miR-4694-3p, hsa-miR-4664-5p, hsa-miR-6745, hsa-miR-19b-3p, hsa-miR-7152-5p, hsa-miR-149-5p, hsa-miR-1224-3p, hsa-miR-892c-5p, hsa-miR-4768-5p, hsa-miR-548ah-3p, hsa-miR-5703, hsa-miR-188-3p, hsa-miR-7843-3p, hsa-miR-1305, hsa-miR-6513-5p,
hsa-miR-3658, hsa-miR-3614-3p, hsa-miR-3910, hsa-miR-1225-3p, hsa-miR-1236-5p, hsa-miR-6851-3p, hsa-miR-6073, hsa-miR-1279, hsa-miR-1180-5p, hsa-miR-4310, hsa-miR-30c-2-3p, hsa-miR-4726-3p, hsa-miR-195-5p, hsa-miR-6783-5p, hsa-miR-548c-3p, hsa-miR-128-3p, hsa-miR-4684-5p, hsa-miR-548aq-3p, hsa-miR-511-3p, hsa-miR-449a, hsa-miR-1281, hsa-miR-6504-5p, hsa-miR-520h, hsa-miR-135b-5p, hsa-miR-5590-5p,
hsa-miR-7977, hsa-miR-4421, hsa-miR-5691, hsa-miR-181d-5p, hsa-miR-500b-3p, hsa-miR-25-5p, hsa-miR-6809-3p, hsa-miR-6799-5p, hsa-miR-618, hsa-miR-4485-5p, hsa-miR-30c-5p, hsa-miR-125b-5p, hsa-miR-21-5p, hsa-miR-34a-5p, hsa-miR-203a-3p, hsa-miR-4465, hsa-miR-6893-5p, hsa-miR-4749-5p, hsa-miR-7162-5p, hsa-miR-6849-3p, hsa-miR-6506-5p, hsa-miR-3118, hsa-miR-16-1-3p, hsa-miR-338-5p, hsa-miR-6878-5p,
hsa-miR-1260b, hsa-miR-183-5p, hsa-miR-3194-3p, hsa-miR-181a-5p, hsa-miR-3140-5p, hsa-miR-6879-5p, hsa-miR-302c-3p, hsa-miR-148b-3p, hsa-miR-559, hsa-miR-3135b, hsa-miR-6881-5p, hsa-miR-4448, hsa-miR-4496, hsa-miR-6727-3p, hsa-miR-5589-5p, hsa-miR-221-3p, hsa-miR-665, hsa-miR-383-3p, hsa-miR-6845-5p, hsa-miR-8062, hsa-miR-30d-5p, hsa-miR-4755-5p, hsa-miR-383-5p, hsa-miR-136-5p, hsa-miR-8058,
hsa-miR-548ay-5p, hsa-miR-1277-5p, hsa-miR-548as-5p, hsa-miR-194-5p, hsa-miR-4706, hsa-miR-215-3p, hsa-miR-3613-3p, hsa-miR-4673, hsa-miR-6737-5p, hsa-miR-5687, hsa-miR-6504-3p, hsa-miR-658, hsa-miR-6831-3p, hsa-miR-6809-5p, hsa-miR-101-5p, hsa-miR-4687-3p, hsa-miR-6852-5p, hsa-miR-212-5p, hsa-miR-135a-5p, hsa-miR-15a-5p, hsa-miR-5196-5p, hsa-miR-519b-3p, hsa-miR-1228-3p, hsa-miR-495-3p, hsa-miR-3617-3p,
hsa-miR-4539, hsa-miR-4768-3p, hsa-miR-17-5p, hsa-miR-3120-3p, hsa-miR-885-3p, hsa-miR-204-5p, hsa-miR-4252, hsa-miR-6895-3p, hsa-miR-206, hsa-miR-8071, hsa-miR-5586-3p, hsa-miR-29a-3p, hsa-miR-3622a-3p, hsa-miR-4437, hsa-miR-6821-5p, hsa-miR-6812-5p, hsa-miR-8070, hsa-miR-126-5p, hsa-miR-3692-3p, hsa-miR-548bb-3p, hsa-miR-1273h-5p, hsa-miR-3912-5p, hsa-miR-3065-5p, hsa-miR-4728-5p, hsa-miR-6818-3p,
hsa-miR-4446-5p, hsa-miR-548ak, hsa-miR-663b, hsa-miR-548v, hsa-miR-548aj-3p, hsa-miR-6858-3p, hsa-miR-214-3p, hsa-miR-2861, hsa-miR-548h-5p, hsa-miR-6833-3p, hsa-miR-598-3p, hsa-miR-4755-3p, hsa-miR-1226-3p, hsa-miR-6753-5p, hsa-miR-3622b-3p, hsa-miR-6803-5p, hsa-miR-16-2-3p, hsa-miR-1301-3p, hsa-miR-888-5p, hsa-miR-548ap-5p, hsa-miR-1296-5p, hsa-miR-128-2-5p, hsa-miR-3944-5p, hsa-let-7f-5p, hsa-miR-31-3p,
hsa-miR-938, hsa-miR-4632-5p, hsa-miR-877-5p, hsa-miR-6771-3p, hsa-miR-3928-3p, hsa-miR-4717-3p, hsa-miR-1229-3p, hsa-miR-1321, hsa-miR-6838-5p, hsa-miR-676-3p, hsa-miR-3929, hsa-miR-133b, hsa-miR-6793-5p, hsa-miR-96-5p, hsa-miR-5008-5p, hsa-miR-6792-3p, hsa-miR-3123, hsa-miR-629-5p, hsa-miR-195-3p, hsa-miR-580-3p, hsa-miR-4693-3p, hsa-miR-382-5p, hsa-miR-5692a, hsa-miR-324-5p, hsa-miR-3646,
hsa-miR-1249-5p, hsa-miR-6798-5p, hsa-miR-320e, hsa-miR-3136-3p, hsa-miR-6826-5p, hsa-miR-5007-3p, hsa-miR-223-3p, hsa-miR-644a, hsa-miR-148a-3p, hsa-miR-4659a-5p, hsa-miR-6808-5p, hsa-miR-519c-3p, hsa-miR-548ac, hsa-let-7g-3p, hsa-miR-552-3p, hsa-miR-505-5p, hsa-miR-6887-3p, hsa-miR-4316, hsa-miR-6824-5p, hsa-miR-3161, hsa-miR-6779-5p, hsa-miR-4468, hsa-miR-1233-3p, hsa-let-7c-3p, hsa-miR-4507,
hsa-miR-4481, hsa-miR-1296-3p, hsa-miR-4524a-5p, hsa-miR-3131, hsa-miR-548d-5p, hsa-miR-4659b-5p, hsa-miR-6840-3p, hsa-miR-331-3p, hsa-miR-520c-3p, hsa-miR-126-3p, hsa-miR-588, hsa-miR-489-3p, hsa-miR-372-3p, hsa-miR-548k, hsa-miR-761, hsa-miR-548b-5p, hsa-miR-3606-5p, hsa-miR-6513-3p, hsa-miR-30b-3p, hsa-miR-4795-3p, hsa-miR-548l, hsa-miR-6873-5p, hsa-miR-3670, hsa-miR-6735-3p, hsa-miR-3158-3p,
hsa-miR-3667-3p, hsa-miR-15b-3p, hsa-miR-370-3p, hsa-miR-520g-3p, hsa-miR-455-3p, hsa-miR-1909-3p, hsa-miR-520b-3p, hsa-miR-3614-5p, hsa-miR-532-3p, hsa-miR-642b-3p, hsa-miR-2054, hsa-miR-548aw, hsa-miR-7975, hsa-miR-5006-3p, hsa-miR-3151-5p, hsa-miR-6765-3p, hsa-miR-6886-3p, hsa-miR-548o-5p, hsa-miR-7110-5p, hsa-miR-92b-3p, hsa-miR-518a-5p, hsa-miR-519d-5p, hsa-miR-6740-3p, hsa-miR-6742-3p, hsa-miR-1286,
hsa-miR-548j-3p, hsa-miR-3177-5p, hsa-miR-6778-3p, hsa-miR-6722-3p, hsa-miR-6499-3p, hsa-miR-6887-5p, hsa-miR-4511, hsa-miR-3664-3p, hsa-miR-6847-3p, hsa-miR-6764-5p, hsa-miR-7703, hsa-miR-6785-5p, hsa-miR-1202, hsa-miR-10a-5p, hsa-miR-4682, hsa-miR-20b-3p, hsa-miR-4514, hsa-miR-6767-3p, hsa-miR-6760-3p, hsa-miR-642a-3p, hsa-miR-4668-5p, hsa-miR-4753-3p, hsa-miR-5580-5p, hsa-miR-326, hsa-miR-3619-5p,
hsa-miR-6817-5p, hsa-miR-3148, hsa-miR-211-5p, hsa-miR-2681-3p, hsa-miR-6864-5p, hsa-miR-4510, hsa-miR-663a, hsa-miR-208a-5p, hsa-miR-1199-5p, hsa-miR-4266, hsa-miR-4278, hsa-miR-6811-3p, hsa-miR-18b-5p, hsa-miR-1193, hsa-miR-4701-5p, hsa-miR-8083, hsa-miR-6885-5p, hsa-miR-6133, hsa-miR-6856-5p, hsa-miR-4430, hsa-miR-1908-5p, hsa-let-7d-5p, hsa-miR-6815-5p, hsa-miR-5582-3p, hsa-miR-6127,
hsa-miR-4747-5p, hsa-miR-520d-3p, hsa-miR-6089, hsa-miR-6797-5p, hsa-miR-1297, hsa-miR-6866-3p, hsa-miR-1268a, hsa-miR-384, hsa-miR-4295, hsa-miR-6791-3p, hsa-miR-6763-5p, hsa-miR-4739, hsa-miR-345-3p, hsa-miR-4262, hsa-miR-4780, hsa-miR-6836-5p, hsa-miR-548i, hsa-miR-4537, hsa-miR-6871-5p, hsa-miR-3141, hsa-miR-1298-3p, hsa-miR-6867-5p, hsa-miR-6770-5p, hsa-miR-6773-3p, hsa-miR-4280,
hsa-miR-3924, hsa-miR-1304-3p, hsa-miR-18a-5p, hsa-miR-940, hsa-miR-5590-3p, hsa-miR-6884-5p, hsa-miR-6805-5p, hsa-miR-7974, hsa-miR-8068, hsa-miR-1827, hsa-miR-499a-3p, hsa-miR-516b-3p, hsa-miR-6732-3p, hsa-miR-1288-5p, hsa-miR-296-5p, hsa-miR-6830-3p, hsa-miR-3180-3p, hsa-miR-6134, hsa-miR-339-5p, hsa-miR-654-5p, hsa-miR-4772-5p, hsa-miR-602, hsa-miR-562, hsa-miR-548a-5p, hsa-miR-1343-3p,
hsa-miR-1343-5p, hsa-miR-4633-3p, hsa-miR-1915-3p, hsa-miR-342-3p, hsa-miR-197-3p, hsa-miR-520a-3p, hsa-miR-6775-3p, hsa-miR-6733-5p, hsa-miR-6515-5p, hsa-miR-3662, hsa-miR-6846-3p, hsa-miR-3928-5p, hsa-miR-299-3p, hsa-miR-133a-3p, hsa-miR-513c-3p, hsa-miR-3150a-3p, hsa-miR-6507-5p, hsa-miR-6799-3p, hsa-miR-6893-3p, hsa-miR-7160-5p, hsa-miR-4538, hsa-miR-4800-5p, hsa-miR-8055, hsa-miR-34c-3p, hsa-miR-7154-5p,
hsa-miR-122b-3p, hsa-miR-8054, hsa-miR-1294, hsa-miR-218-5p, hsa-miR-186-5p, hsa-miR-6752-5p, hsa-miR-519d-3p, hsa-miR-3192-5p, hsa-miR-4443, hsa-miR-324-3p, hsa-miR-548w, hsa-miR-711, hsa-miR-3926, hsa-miR-6129, hsa-miR-21-3p, hsa-miR-548e-5p, hsa-miR-6875-3p, hsa-miR-4272, hsa-miR-550a-3-5p, hsa-miR-7151-3p, hsa-miR-6854-5p, hsa-miR-335-5p, hsa-miR-6721-5p, hsa-miR-573, hsa-miR-3173-5p,
hsa-miR-3156-3p, hsa-miR-8063, hsa-miR-548ad-5p, hsa-miR-7106-5p, hsa-miR-196a-5p, hsa-miR-301b-3p, hsa-miR-646, hsa-miR-328-5p, hsa-miR-527, hsa-miR-17-3p, hsa-miR-3140-3p, hsa-miR-451b, hsa-miR-3942-5p, hsa-miR-3064-5p, hsa-miR-491-5p, hsa-miR-503-5p, hsa-miR-124-5p, hsa-miR-130b-5p, hsa-miR-3940-5p, hsa-miR-4477b, hsa-miR-3119, hsa-miR-506-3p, hsa-miR-623, hsa-miR-130a-3p, hsa-miR-106b-5p,
hsa-miR-4279, hsa-miR-6874-5p, hsa-miR-550a-5p, hsa-miR-6769b-5p, hsa-miR-497-5p, hsa-miR-149-3p, hsa-miR-3154, hsa-miR-5582-5p, hsa-miR-486-3p, hsa-miR-545-5p, hsa-miR-6891-5p, hsa-miR-411-3p, hsa-miR-6880-5p, hsa-miR-548b-3p, hsa-miR-378a-5p, hsa-miR-96-3p, hsa-miR-548d-3p, hsa-miR-3606-3p, hsa-miR-6814-5p, hsa-miR-548au-5p, hsa-miR-6751-3p, hsa-miR-939-3p, hsa-miR-4524b-5p, hsa-miR-3919, hsa-miR-375-3p,
hsa-miR-512-5p, hsa-miR-8064, hsa-miR-7843-5p, hsa-miR-6748-5p, hsa-miR-7114-3p, hsa-miR-4640-5p, hsa-miR-493-5p, hsa-miR-552-5p, hsa-miR-142-5p, hsa-miR-92a-1-5p, hsa-miR-26a-5p, hsa-miR-6818-5p, hsa-miR-3144-3p, hsa-miR-548ap-3p, hsa-miR-6751-5p, hsa-miR-150-5p, hsa-miR-6816-5p, hsa-miR-6885-3p, hsa-miR-216a-3p, hsa-miR-6761-5p, hsa-miR-377-5p, hsa-miR-132-5p, hsa-miR-708-3p, hsa-miR-29c-3p, hsa-miR-548aq-5p,
hsa-miR-541-3p, hsa-miR-548z, hsa-miR-6805-3p, hsa-miR-1268b, hsa-miR-3689a-3p, hsa-miR-561-5p, hsa-miR-4260, hsa-miR-671-5p, hsa-miR-29b-1-5p, hsa-miR-3175, hsa-miR-16-5p, hsa-miR-922, hsa-miR-432-5p, hsa-miR-3934-5p, hsa-miR-454-3p, hsa-miR-23a-3p, hsa-miR-519a-3p, hsa-miR-873-5p, hsa-miR-92a-3p, hsa-miR-421, hsa-miR-6769a-5p, hsa-miR-548bb-5p, hsa-miR-6832-3p, hsa-miR-593-3p, hsa-miR-205-5p,
hsa-miR-5699-3p, hsa-miR-329-5p, hsa-miR-1914-3p, hsa-miR-7111-5p, hsa-miR-106a-5p, hsa-miR-186-3p, hsa-miR-4695-5p, hsa-let-7e-5p, hsa-miR-4709-3p, hsa-miR-208b-5p, hsa-miR-182-5p, hsa-miR-7847-3p, hsa-miR-215-5p, hsa-miR-4645-5p, hsa-miR-3179, hsa-miR-7108-5p, hsa-miR-1227-3p, hsa-miR-6847-5p, hsa-miR-6788-5p, hsa-miR-3189-3p, hsa-miR-122-5p, hsa-miR-15b-5p, hsa-miR-4722-5p, hsa-miR-24-3p, hsa-miR-661,
hsa-miR-6778-5p, hsa-miR-548c-5p, hsa-miR-5697, hsa-miR-4708-3p, hsa-miR-9-5p, hsa-miR-5681a, hsa-miR-371b-5p, hsa-miR-5584-5p, hsa-miR-4651, hsa-miR-3612, hsa-miR-3194-5p, hsa-miR-490-3p, hsa-miR-302d-3p, hsa-miR-4439, hsa-miR-4716-3p, hsa-miR-4697-3p, hsa-miR-3180, hsa-miR-7157-5p, hsa-miR-4490, hsa-miR-4519, hsa-miR-4649-3p, hsa-miR-132-3p, hsa-miR-526b-5p, hsa-miR-6130, hsa-miR-1260a,
hsa-miR-26b-5p, hsa-miR-6780b-3p, hsa-miR-5193, hsa-miR-152-5p, hsa-miR-4436a, hsa-miR-3913-3p, hsa-miR-155-5p, hsa-miR-582-5p, hsa-miR-328-3p, hsa-miR-6829-3p, hsa-miR-1271-3p, hsa-miR-2116-3p, hsa-miR-5196-3p, hsa-miR-6739-5p, hsa-miR-423-5p, hsa-miR-23b-5p, hsa-miR-4700-3p, hsa-miR-877-3p, hsa-miR-30a-5p, hsa-miR-20b-5p, hsa-miR-187-5p, hsa-let-7a-2-3p, hsa-miR-450a-1-3p, hsa-miR-4793-3p, hsa-miR-6752-3p,
hsa-miR-544b, hsa-miR-449b-5p, hsa-miR-7854-3p, hsa-miR-302e, hsa-miR-3674, hsa-miR-1200, hsa-miR-599, hsa-miR-4732-5p, hsa-miR-4756-3p, hsa-miR-508-5p, hsa-miR-6132, hsa-miR-4778-3p, hsa-miR-4793-5p, hsa-miR-513a-3p, hsa-miR-2355-3p, hsa-miR-629-3p, hsa-miR-373-3p, hsa-miR-192-5p, hsa-miR-499b-3p, hsa-miR-6882-3p, hsa-miR-6732-5p, hsa-miR-298, hsa-miR-6795-5p, hsa-let-7b-5p, hsa-miR-637,
hsa-miR-485-5p, hsa-miR-127-5p, hsa-miR-3124-3p, hsa-miR-634, hsa-miR-5690, hsa-miR-124-3p, hsa-miR-4659a-3p, hsa-miR-548h-3p, hsa-miR-5089-5p, hsa-miR-7109-5p, hsa-miR-4528, hsa-miR-4769-3p, hsa-miR-548ae-5p, hsa-miR-1292-3p, hsa-miR-548ar-5p, hsa-miR-32-3p, hsa-miR-933, hsa-miR-548au-3p, hsa-miR-3689d, hsa-miR-4452, hsa-miR-4516, hsa-miR-4659b-3p, hsa-miR-4329, hsa-miR-4639-5p, hsa-miR-6801-3p,
hsa-miR-7-5p, hsa-miR-1537-5p, hsa-miR-1-3p, hsa-miR-3124-5p, hsa-miR-6758-5p, hsa-miR-3689b-3p, hsa-miR-9500, hsa-miR-6759-5p, hsa-miR-202-5p, hsa-miR-516a-3p, hsa-miR-6738-5p, hsa-miR-5002-5p, hsa-miR-4722-3p, hsa-miR-6806-3p, hsa-miR-887-5p, hsa-miR-5047, hsa-miR-3714
